Disease: coccidioidomycosis
Species: Homo sapiens
Database: Rat Genome Database disease ontology annotations
Description: A primary systemic mycosis that results in systemic fungal infection, has material basis in Coccidioides immitis, transmitted by airborne spores and has symptom conjunctivitis, has symptom arthritis, has symptom chest pain and results in formation of skin nodules.
Identifier: DOID:13450
Synonyms: Coccidioides immitis Infection; Coccidioides immitis infections; Coccidioidomycoses; primary extrapulmonary coccidioidomycosis; San Joaquin Valley Fever; Valley Fever
Parent terms: is a primary systemic mycosis
Evidence codes: IEP expression pattern

Genes annotated directly (1):
- MBL2 (mannose binding lectin 2): IEP PMID:19083122
